G17689DH
Homo sapiens, Harmonizome dataset GlyGen Glycosylated Proteins

Link: https://glygen.org/glycan/G17689DH
Set type: glycan
Association: protein-ligand (chemical) associations curated from protein association studies
Measurement: association by literature curation

Genes (21):
F8, CGB3, ITGA5, HGF, FSHB, EGFR, EPO, SELL, ITGB1, IFNB1, THPO, KLK3, LTF, PLAT, BACE1, UMOD, CGA, CD4, PLAU, MMP1, NAGA
